Organism: Homo sapiens
Source: ChEA3 tissue library, lung
Content: genes co-expressed with the factor in samples of this tissue

Co-expressed genes (300):
PJA2, FOXO3, HIPK3, GAB1, SMAD4, QKI, BMPR2, SCN7A, BMP5, SH3D19, ECM2, MEF2A, CYBRD1, SGMS1, KCTD12, DDX6, CTSO, RNF180, ITGA8, LUM, TACC1, SELENOP, TIMP3, ADH1B, KDR,
RGL1, SPARCL1, EFCAB14, MAMDC2, PHACTR2, STAM2, A2M, TRAK2, EDNRA, ADGRF5, MAN1A1, DDX17, UBL3, NEK7, NDNF, FBXL3, ABCA8, EDNRB, ERG, ABI3BP, TCF4, PLEKHG1, CAB39L, LIFR, CEACAM6,
C1QTNF7, SHROOM4, TNS1, UTRN, FHL5, FAM13C, MAML2, COL6A6, CD93, IL33, MECOM, LMO7, SCARB2, MACF1, DLC1, TBC1D9, ARRDC3, DPYSL2, ARHGAP31, PRKAR1A, TSPAN12, IL1R1, AQP4, EOGT, CALCRL,
CD302, PREX2, FCHO2, SPON1, DOCK4, KITLG, IL6ST, HEG1, EIF4EBP2, CYYR1, FRY, RBMS3, TEK, LAMA4, NR3C2, EPS15, AFF1, SERINC1, PTPRG, GNAQ, PLXDC2, FMO2, AKAP11, MYH10, ANGPTL1,
LEPR, BLTP1, IGSF10, GPBP1L1, SORBS1, NPNT, MARF1, HMCN1, TP53INP1, RGS5, RAPGEF5, TBX5, PIK3CA, CGNL1, GUCY1A2, KLHL24, TANC1, SF3B1, GABPA, ARHGAP29, WWC2, KIDINS220, VPS36, GPC3, NHSL1,
STAT3, PTPRB, WSB1, MED23, CTDSP2, DOCK9, TBCEL, AHNAK, LRCH1, SENP6, SASH1, EVI5, WNT2, MEF2C, FILIP1L, DYRK1A, PALM2AKAP2, PDZD2, DIAPH2, RASL12, CCDC102B, ETV1, SESTD1, KLF9, ENPP2,
SLC40A1, NEBL, IGIP, AHR, TMEM167B, RNF146, EPAS1, SERINC5, CDH5, EPB41L5, VEGFD, SPRED1, SLC34A2, FNIP2, MGP, ANOS1, ATP2B4, PKN2, CLIC5, ITPR1, COL21A1, ZMYND11, HECW2, ADGRL2, FGD4,
BRAF, CSDE1, HCFC2, CEPT1, SNX30, CCDC186, SMARCA2, NIPAL2, MAOA, PCDH12, RAB11FIP1, OGA, ANKRD50, TGFBR2, RP5-1052I5.2, PRDM6, LDB2, LAMA2, SACM1L, APOL3, ZC3H11A, CD34, COL6A5, ZDHHC17, NFIB,
TRPC6, RPS12P5, GRIA1, LIMCH1, GIMAP8, UBR2, CLEC14A, SLIT2, RP4-614C10.5, SETBP1, GUCY1A1, MMRN2, SPATA6, AFDN, PARD3B, YAP1, ZNF704, CBX7, TMT1A, SON, PRICKLE2, RBMS2, LHFPL6, BCL6B, FCHSD2,
TBC1D2B, DKK2, PTPN21, FBXL5, COL14A1, ADD1, CALCOCO1, ANGPT1, GPD1L, ELK4, ABCA1, CLIC4, LYVE1, MYH11, SLK, JMJD1C, KIAA0408, HLF, SECISBP2L, PLPP3, PCDH17, MAGI3, MAP3K2, NBR1, DPYD,
SEC62, SPECC1L, TBX4, FYCO1, PDLIM3, STX12, AASS, HNMT, PARP14, SP1, ZRANB2, TRANK1, C7, PPP1R12B, RP11-430H12.2, FZD1, DOP1A, KL, ECHDC1, ADGRL4, DCN, PRKG1, SEPTIN10, CDC42, MAGI1,
TM9SF2, SLC15A2, USP53, RPS6KA2, GS1-165B14.2, ARGLU1, ATXN1, DAAM2, SIK2, HPSE2, C1orf198, AC083855.5, STXBP6, PRKCE, STAT2, OR7E100P, FIBIN, NFIA, STOM, MARCHF7, ZFP36L1, TOMM22P1, ANO6, ITGB6, MAST4

Transcription factor: MBNL2 (muscleblind like splicing regulator 2)
